Disease: Thyroid Hurthle Cell Carcinoma
Species: Homo sapiens
Database: DisGeNET, all sources
UMLS: C0749424
Class: Neoplastic Process

Score 0.3 or more (1):
NDUFA13

Score below 0.1, mostly text-mined (7):
F9, TAS2R38, PTCH1, RET, TSHR, CCDC6, LOC110806263
